Organism: Homo sapiens
Source: DisGeNET, all sources
Class: Congenital Abnormality

Score 0.3 or more (1):
NIPBL

Score 0.1 to 0.3 (26):
ATR CHRNG CREBBP EP300 ERCC1 EXTL3 FLNA FZD2 KIF22 NOTCH2 PRKAR1A MAP3K7 TBX15 USH2A NOG CD96 EXOC6B DONSON ARID1B TBL1XR1 COL27A1 SCARF2 B3GALT6 GSC ASXL1
RNU4ATAC

Disease: Congenital dislocation of radial head
UMLS: C0265563
